cellular response to pyrimidine ribonucleotide
Gallus gallus, Gene Ontology annotations

Any process that results in a change in state or activity of a cell (in terms of movement, secretion, enzyme production, gene expression, etc.) as a result of a pyrimidine ribonucleotide stimulus.

Identifier: GO:1905835
Parent terms: is a cellular response to nitrogen compound; is a cellular response to oxygen-containing compound; is a response to pyrimidine ribonucleotide
Aspect: biological process
Evidence codes: IBA biological aspect of ancestor; IEA electronic annotation

Genes annotated directly (1):
- P2RY6 (pyrimidinergic receptor P2Y6): involved in, IBA; IEA
